Gene list: ubiquinone biosynthetic process (GO:0006744)
Species: Caenorhabditis elegans
Database: WormEnrichr library GO Biological Process GeneRIF Predicted zscore
Set type: genes predicted for the term from their co-expression with genes already linked to it

Genes (200):
nfs-1, F10E7.6, icln-1, vps-22, Y82E9BR.14, slc-36.2, F58H1.8, K11D12.7, R04A9.3, C16A3.5, Y38F2AR.3, sedl-1, ucr-1, ndx-4, WBGene00008674, F40F8.3, R05D3.6, F28C6.8, F25G6.8, mrps-2, rps-16, pfd-2, F46B6.12, Y48E1C.4, F54D5.7,
mrpl-1, alkb-1, mrpl-13, har-1, R151.10, aprt-1, R119.3, immp-2, mrps-18.C, M05D6.5, F28B3.10, trx-4, F54A3.5, sre-1, nduf-5, etfa-1, Y94H6A.12, ttr-35, mrps-27, metl-18, atg-10, wah-1, mrps-33, C47B2.9, tag-280,
tin-10, mrpl-23, slc-25A10, trpp-5, mrpl-37, mrps-5, tmem-208, C16C10.8, F09E5.3, Y47G6A.22, W03F9.9, Y39B6A.34, cps-6, sir-2.2, moma-1, Y47H10A.4, F53A3.7, sre-2, coa-6, F28B3.6, C25H3.17, cox-18, Y82E9BR.22, znf-593, Y116A8C.27,
Y47G6A.21, mrpl-19, cyc-2.1, coa-1, prdx-3, Y116A8C.30, mrps-12, emg-1, mrpl-22, F53F4.16, srx-70, Y74C10AL.2, mrpl-53, cox-17, C30H6.8, asg-2, F45E12.5, mrpl-15, Y50D7A.10, B0205.5, mrpl-48, C05C8.1, F44E2.6, mrpl-50, mrps-21,
dap-3, ndx-3, F55A12.2, nhr-103, mrps-14, nduc-2, oxa-1, cox-15, slc-25A37, K05D4.5, C32E8.9, ndx-7, F45F2.9, dnc-5, F52C9.3, dnj-10, mpc-2, glrx-3, glrx-22, glrx-5, nuo-2, coa-7, rpl-23A.1, psme-3, hint-1,
tomm-7, WBGene00015951, rplp-1, mtp-18, nuaf-5, ZK1098.11, R02D5.8, Y55F3BL.4, mpc-1, mif-2, mrps-6, nhr-96, popl-5, M04C9.1, W10D9.3, C43E11.9, fbxa-191, mrps-30, lpl-1, ndus-8, mrpl-30, C23G10.2, mrpl-10, C24H11.5, F44E5.1,
C25H3.14, eif-3.F, hap-1, ndab-2, mrpl-4, F35H10.6, taco-1, mcat-1, T20D3.6, ucr-11, bca-2, mrpl-32, ndub-11, ndua-12, mrpl-41, eif-3.K, gvd-1, cytb-5.2, F40A3.6, F45G2.8, dylt-1, dnj-21, F17C8.8, kdp-1, K07A1.10,
mrps-11, Y105E8A.11, ZC262.5, mrpl-21, C25H3.7, tald-1, tut-1, K07F5.15, coa-4, R144.12, Y95D11A.1, mrpl-24, rip-1, nhr-159, ndub-10, dph-5, ndub-2, tomm-22, T09A5.5, C11D2.7, mrpl-54, nhj-1, Y39A1A.20, cri-3, cisd-1
